Organism: Homo sapiens
Source: DisGeNET, all sources
Class: Finding

Score 0.3 or more (2):
LDHA, LPIN1

Score 0.1 to 0.3 (15):
- GSR (glutathione-disulfide reductase)
- CPT2 (carnitine palmitoyltransferase 2)
- CACNA1S (calcium voltage-gated channel subunit alpha1 S)
- DMD (dystrophin)
- HADHA (hydroxyacyl-CoA dehydrogenase trifunctional multienzyme complex subunit alpha)
- HADHB (hydroxyacyl-CoA dehydrogenase trifunctional multienzyme complex subunit beta)
- HADH (hydroxyacyl-CoA dehydrogenase)
- PGAM2 (phosphoglycerate mutase 2)
- PGK1 (phosphoglycerate kinase 1)
- PYGM (glycogen phosphorylase, muscle associated)
- RYR1 (ryanodine receptor 1)
- SGCB (sarcoglycan beta)
- ISCU (iron-sulfur cluster assembly enzyme)
- TANGO2 (transport and golgi organization 2 homolog)
- ANO5 (anoctamin 5)

Disease: Myoglobinuria
UMLS: C0027080
